Relations of Homo sapiens JMJD4 in curated interaction databases, through Pathway Commons

JMJD4 interacts with APOBEC3D (IntAct/BioGRID) [PMID 28514442, 33961781]; ATP23 (BioGRID) [PMID 33961781]; ATP2A2 (IntAct/BioGRID) [PMID 24981860]; CCNJL (IntAct/BioGRID) [PMID 26186194, 28514442, 33961781]; CCT2 (IntAct/BioGRID) [PMID 24981860, 33961781]; CCT3 (IntAct/BioGRID) [PMID 24981860, 28514442, 33961781]; CCT4 (IntAct/BioGRID) [PMID 24981860]; CCT5 (IntAct/BioGRID) [PMID 24981860]; CCT6A (IntAct/BioGRID) [PMID 24981860]; CCT7 (IntAct/BioGRID) [PMID 24981860]; CCT8 (IntAct/BioGRID) [PMID 24981860]; CDC16 (IntAct/BioGRID) [PMID 28514442, 33961781]; CHST8 (IntAct/BioGRID) [PMID 26186194, 28514442, 33961781]; DUSP16 (BioGRID) [PMID 33961781]; ELOA2 (BioGRID) [PMID 33961781]; EMD (IntAct/BioGRID) [PMID 24981860]; ERBB2 (IntAct/BioGRID) [PMID 31980649]; FAM9C (BioGRID) [PMID 33961781]; FBXW5 (BioGRID) [PMID 33961781]; FOSL1 (BioGRID) [PMID 33961781]; H4C1 (IntAct) [PMID 24360279]; H4C11 (IntAct) [PMID 24360279]; H4C12 (IntAct) [PMID 24360279]; H4C13 (IntAct) [PMID 24360279]; H4C14 (IntAct) [PMID 24360279].
JMJD4 interacts with H4C15 (IntAct) [PMID 24360279]; H4C16 (IntAct) [PMID 24360279]; H4C2 (IntAct) [PMID 24360279]; H4C3 (IntAct) [PMID 24360279]; H4C4 (IntAct) [PMID 24360279]; H4C5 (IntAct) [PMID 24360279]; H4C6 (IntAct) [PMID 24360279]; H4C8 (IntAct) [PMID 24360279]; H4C9 (IntAct) [PMID 24360279]; HGSNAT (IntAct/BioGRID) [PMID 24981860]; HNRNPLL (IntAct/BioGRID) [PMID 28514442]; HS3ST6 (BioGRID) [PMID 33961781]; HSD17B12 (IntAct/BioGRID) [PMID 24981860]; IQCN (IntAct/BioGRID) [PMID 28514442, 33961781]; KANSL3 (BioGRID) [PMID 33961781]; LAMP2 (IntAct/BioGRID) [PMID 24981860]; LIG3 (IntAct/BioGRID) [PMID 26186194, 28514442]; LRRC23 (BioGRID) [PMID 33961781]; LYPD4 (IntAct/BioGRID) [PMID 28514442, 33961781]; MOV10 (BioGRID) [PMID 22658674]; MRPS15 (IntAct/BioGRID) [PMID 24981860]; NCAPH2 (IntAct/BioGRID) [PMID 28514442, 33961781]; NXF1 (BioGRID) [PMID 22658674]; ODAPH (IntAct/BioGRID) [PMID 28514442, 33961781]; PDCL3 (BioGRID) [PMID 33961781].
JMJD4 interacts with PRG2 (IntAct/BioGRID) [PMID 26186194, 28514442, 33961781]; PRKN (BioGRID) [PMID 35256949]; PTP4A2 (BioGRID) [PMID 28675297]; PTPMT1 (IntAct/BioGRID) [PMID 24981860]; RBFOX2 (IntAct/BioGRID) [PMID 26186194, 28514442, 33961781]; RFPL4B (IntAct/BioGRID) [PMID 26186194, 28514442, 33961781]; RPL36A (IntAct/BioGRID) [PMID 24981860]; SEC61A1 (IntAct/BioGRID) [PMID 24981860]; SLC16A1 (IntAct/BioGRID) [PMID 24981860]; SLC1A5 (IntAct/BioGRID) [PMID 24981860]; SNAPC4 (BioGRID) [PMID 33961781]; SNX20 (IntAct/BioGRID) [PMID 28514442, 33961781]; SOCS7 (BioGRID) [PMID 33961781]; SPAG8 (IntAct/BioGRID) [PMID 23455924]; SPANXN4 (BioGRID) [PMID 33961781]; SPMIP5 (BioGRID) [PMID 33961781]; SPTLC1 (IntAct/BioGRID) [PMID 24981860]; SRPRB (IntAct/BioGRID) [PMID 24981860]; SSH3 (IntAct/BioGRID) [PMID 28514442, 33961781]; STRIP1 (BioGRID) [PMID 33961781]; TAFA3 (IntAct/BioGRID) [PMID 28514442, 33961781]; TCP1 (IntAct/BioGRID) [PMID 24981860]; TRABD (IntAct/BioGRID) [PMID 24981860]; TUBA1A (IntAct/BioGRID) [PMID 24981860]; VCPIP1 (BioGRID) [PMID 33961781].